Organism: Mus musculus
Source: Enrichr library MGI Mammalian Phenotype Level 4 2024
Set type: genes associated with a phenotype
Resource: http://www.informatics.jax.org/

Genes (29):
- Abl1 (Abl proto-oncogene 1, non-receptor tyrosine kinase)
- Agr2 (anterior gradient 2)
- Ahr (aryl-hydrocarbon receptor)
- Apc (APC, WNT signaling pathway regulator)
- Efemp1 (epidermal growth factor-containing fibulin-like extracellular matrix protein 1)
- Errfi1 (ERBB receptor feedback inhibitor 1)
- Frem1 (Fras1 related extracellular matrix protein 1)
- Gnai2 (G protein subunit alpha i2)
- Hoxd13 (homeobox D13)
- Il10 (interleukin 10)
- Il2 (interleukin 2)
- Il6st (interleukin 6 signal transducer)
- Jak3 (Janus kinase 3)
- Krt8 (keratin 8)
- Loxl1 (lysyl oxidase-like 1)
- Ltbp4 (latent transforming growth factor beta binding protein 4)
- Mark2 (MAP/microtubule affinity regulating kinase 2)
- Mgat2 (mannoside acetylglucosaminyltransferase 2)
- Muc2 (mucin 2)
- Nfil3 (nuclear factor, interleukin 3, regulated)
- Plau (plasminogen activator, urokinase)
- Plg (plasminogen)
- Rad23b (RAD23 homolog B, nucleotide excision repair protein)
- Raph1 (Ras association (RalGDS/AF-6) and pleckstrin homology domains 1)
- Rit1 (Ras-like without CAAX 1)
- Slc26a3 (solute carrier family 26, member 3)
- Smad3 (SMAD family member 3)
- THUMPD3-AS1
- TP63

Gene list: Rectal Prolapse MP:0000493
